Transcription factor: TFAP2A (transcription factor AP-2 alpha)
Species: Homo sapiens
Database: ChEA3 tissue library, upper GI
Content: genes co-expressed with the factor in samples of this tissue

Co-expressed genes (300):
GJB5, ANXA8L1, GABRP, IRF6, IL20RB, PRSS22, GALNT14, TUBA4A, SEMA4B, DHCR24, ENDOU, EPHA2, RIPK4, FBXL19, ANXA8, PAX9, RHOD, PRDX1, KCTD11, MAPKBP1, TUBA1C, CYP4F29P, SLCO4A1, ARK2N, IL36RN,
DGKA, CYSRT1, DUOXA1, HMGCS1, TMEM184A, CLCA4, TPRG1, GNA15, KRT3, EYA2, ABTB3, RP4-669L17.8, GJB3, LY6D, DIO2, JAG2, FAM157A, RAET1L, BCR, HCAR3, BMAL2, KLK8, FBXW10B, SFN, AC005077.14,
BHLHE40, SERPINB5, NLRX1, ZNF410, SPTBN5, PTK6, CD82, HNRNPA1P33, ARHGDIA, VDR, S100A14, CYP4F35P, BDKRB2, PRSS27, SLC28A3, ME1, ESPL1, PHB1P9, TGFA, S100A2, AIF1L, EVPLL, GRB7, ARHGEF5, ULBP2,
SPTLC1, OVOL1, MINK1, GTF2IP14, ALDH3B2, KCNJ4, OPLAH, SACK1G, LAD1, CRYBG2, ACTG1P3, RAET1G, FOXN1, NECTIN1, NIBAN2, MUC22, FMO2, TRIM29, KRT31, ANKRD18B, HCAR2, BNC1, SH3BP1, TBC1D2, GOLGA2P10,
PKP1, RCC2, AL589743.1, SNX18P3, CAPN1, RNASE7, LY6K, RAB1B, RAB44, SDC1, RP11-250H24.2, TBC1D3B, SACK1H, NDRG2, LMO7, S100A16, TNFRSF10A, IL1RN, GPR78, MAFA, FDPS, OAS1, KRT80, IRX4, KRT16P1,
E2F4, UGT1A6, IFFO2, PRSS3, MXD1, MPZL2, RP11-27I1.4, DUOX1, KLK10, RBAK-RBAKDN, PRDX1P1, CARD11, SUV39H1, AC093616.4, LYNX1, FABP5P7, BAHD1, MALL, EPS8L2, PKP3, HCG4P7, RP11-496I2.5, SPINK7, FKBP4, MAZ,
FAR2P4, EVPL, SPINT1, RP11-435F17.3, CKS1BP3, TINCR, RNF224, CASP1P2, TTLL12, MTHFD1P1, PYGL, JUP, MBD2, EIF6, DUSP5, LLNLF-176F2.1, NCCRP1, CNFN, PLEKHM1, IVL, ARHGAP23, PLEKHM2, SERPINB13, CARD14, KRT33A,
FAM25G, S100A3, POLDIP2, RIOX1, CTC-471F3.5, MFSD2A, ZBTB45P2, AC004951.5, ESRP2, RP11-488L18.4, CBR3, CDH1, RAPGEFL1, MT1X, ALG1L9P, GPR87, IL22RA1, SULF2, TNS4, MYLK2, SPTBN2, ANOS2P, IFNWP19, TMPRSS11D, SEMA3F,
MROH6, CSAG3, PCBP2, GAPDHS, COCH, RP11-1305N21.3, RP11-12A20.4, SAA1, ADAD2, CKMT1A, RHOV, RP11-274B21.2, AHCY, ADH7, CDH3, ESRP1, SULT2B1, BMS1, ANXA2, ARAP2, GIPC1, EPS8L1, GALNT2, PDZK1IP1, SLC7A1,
CYP27B1, HGS, CCDC71, GRHL3, TMOD3, NDUFV2P1, PRSS8, SLC35C1, NUTM2E, CD59, ARHGEF4, NACC1, NBEAP3, FADD, PLCH2, MUC21, TOMM40, KRT78, ALS2CL, CD109, PPP2R2C, ZFP41, ZFY, PLD2, LYPD3,
IL1R2, MAL2, FAM91A1, KLK11, P4HB, ADORA1, HSD17B6, GRHL1, RP11-206L10.2, PLEKHA7, API5, C6orf47, TMEM256-PLSCR3, H3C15, H3C14, AC068279.3, DUXAP9, CIMAP2, ADGRF4, MAX, CSAG1, ACTG1P1, AC093724.2, HCG4B, HNRNPA1P35,
TTC36, ACTG1P10, CALML3, CSNK1A1, KIAA0040, SPDYE2B, RCC1, SPRR1B, SPRR2A, MAB21L4, TFRC, GJB2, C15orf62, OGFRL1, PLA2G3, RP11-752G15.4, LTBR, FAM151A, TMEM79, CRYBG1, PGD, LA16C-60H5.7, RP11-407P15.1, CYP4F23P, MYH6
